Organism: Homo sapiens
Source: Enrichr library DisGeNET
Set type: genes associated with a disease
Resource: https://www.disgenet.org

Genes (10):
AASS, FSHR, HRAS, ITGA6, ITGB4, MED12, NLRP7, NRAS, PLEC, RASSF7

Gene list: Genitourinary dysplasia
